Organism: Mus musculus
Source: MSigDB 2026.2.Mm, Mammalian Phenotype Ontology

Members (5):
Arhgap44, Frmd5, Myt1l, Nexmif, Rab10

Set: MP_ABNORMAL_DENDRITIC_STUBBY_SPINE_MORPHOLOGY
any structural anomaly of the dendritic spines that have a bulbous head but lack a thin neck; these are typically prominent in postnatal development
Exact source: MP:0020513
